# Krabbe leukodystrophy

Organism: Homo sapiens
Source: Enrichr library Rare Diseases AutoRIF Gene Lists
Set type: genes associated with a disease
Resource: https://amp.pharm.mssm.edu/geneshot/

Genes (132):
ACE, ADAM17, AIF1, AMN, APCS, APOE, APP, ARSA, BAD, BDNF, C6, CA1, CA2, CA3, CAD, CAPS, CARS1, CASP3, CASP8, CASP9, CAST, CCL2, CCL3, CCL4, CD163,
CD1D, CD34, CD4, CD44, CD68, CFI, CLN3, CNP, CNTF, CSF1R, CTNS, CTSH, CXCL1, CXCR2, CYP24A1, CYP27B1, EBP, EDA, EIF2B1, EIF2B2, EPM2A, ERG, EYS, FA2H, FGF2,
G6PD, GAA, GAL, GALC, GAN, GBA1, GCG, GDNF, GFAP, GJA1, GLA, GLS, GPR65, GSK3B, GSTP1, HLA-A, HLA-DRB1, HMOX1, HOXB4, HPGDS, HPR, IDE, IDUA, IGF1R, IGF2R,
IL10, KIT, KY, LAMP1, LAMP2, LMNB1, M6PR, MAG, MALL, MARCO, MBP, MIP, MLC1, MMP3, MPV17, MSC, MTM1, MTOR, MTR, MYC, NAPB, NES, NF1, NODAL, NOS2,
NPC1, NPS, NUCLEOLIN, OLIG2, PGD, PIP, PLA2G4A, PLP1, PML, PMP22, PNP, PPT1, PRKN, PSAP, PTEN, REN, SHD, SMPD1, SNCA, SP1, SQSTM1, TAT, TERT, TG, THY1,
TJP1, TLR2, TNC, TNF, UBC, UGT8, YY1
